Organism: Drosophila melanogaster
Source: Alliance of Genome Resources disease annotations
Evidence codes: IEA electronic annotation

Associated genes (12):
- CG31661 (uncharacterized protein): marker via orthology, IEA based on REN (Hsa)
- CG42346 (uncharacterized protein): marker via orthology, IEA based on IGFALS (Hsa)
- spo (spook): implicated via orthology, IEA based on CYP17A1 (Hsa)
- atk (artichoke): marker via orthology, IEA based on IGFALS (Hsa)
- CG31928 (uncharacterized protein): marker via orthology, IEA based on REN (Hsa)
- PolE1 (DNA polymerase epsilon subunit 1): implicated via orthology, IEA based on POLE (Hsa)
- CG7724 (uncharacterized protein): implicated via orthology, IEA based on HSD3B2 (Hsa)
- Cpr (Cytochrome P450 reductase): implicated via orthology, IEA based on POR (Hsa)
- CG18095 (uncharacterized protein): marker via orthology, IEA based on IGFALS (Hsa)
- conv (convoluted): marker via orthology, IEA based on IGFALS (Hsa)
- cDIP (Common Dpr-interacting protein): marker via orthology, IEA based on IGFALS (Hsa)
- CG31926 (uncharacterized protein): marker via orthology, IEA based on REN (Hsa)

Disease: congenital adrenal hyperplasia
A steroid inherited metabolic disorder that is characterized by adrenal insufficiency and variable degrees of hyper or hypo androgyny manifestations resulting from steroidogenic enzyme deficiency.
Identifier: DOID:0050811
Synonyms: adrenal hypoplasia congenita; congenital adrenal hyperplasias
Parent terms: is a physical disorder; is a steroid inherited metabolic disorder; is a Adrenogenital Syndrome; is a adrenal gland disease
